Organism: Homo sapiens
Source: miEAA, GO Annotations indirect mature

microRNAs (1):
- hsa-miR-335-5p

microRNA set: positive regulation of triglyceride lipase activity (GO:0061365)
